CEBPB 23403033 CHIPSEQ LIVER MOUSE
Mus musculus (genes given as human orthologs), ChEA3, literature ChIP-seq library

Content: genes bound by the factor in one published ChIP-seq study

Putative targets (333):
AK4, MDP1, KHK, TNFAIP6, CARS1, RABIF, PER1, CSNK1D, BECN1, APBA3, SF3B5, URAD, P2RY14, AKR1D1, MIS18BP1, WDPCP, CYP51A1, SIL1, HJURP, SF3B2, RHOA, APMAP, OS9, PNPLA8, ATP6V1F,
TPRN, CCDC51, ELP4, IRAK3, FN3K, SLC25A45, IFT80, CBX5, TEKT4, TCAM1P, SLC20A1, ING3, RIOK2, LRG1, RBM39, DNAI7, POLR3H, VTN, FAM161B, HLTF, F2, GRIPAP1, TMCO4, MAT1A, SMARCAD1,
AAAS, NUP35, H4C14, LGR4, SAMHD1, QTRT2, GADD45B, ALKBH5, BBS5, NARS2, ATF3, PRKAG1, SLBP, IFT56, CEP128, UGT1A1, ZBTB48, C3, TMCO6, KXD1, PITPNB, SNORA17A, NFKBIL1, MLLT11, FAM174A,
HMGB2, DPAGT1, TFE3, NR1H3, AGPAT5, IFT27, EIF2S2, SMAD6, IYD, PI4KA, TSPYL2, PROC, HCFC1R1, EID2B, AP5S1, FGF21, WDR90, KLHL12, DYNLT2B, SLCO2A1, NEU2, ENTPD6, WDR41, DLEU2, F9,
GPN2, TARS1, TTC9C, SDC1, FFAR4, HSD17B10, MAGEH1, SNORD49B, PRMT3, ATG16L1, ZKSCAN3, CNPPD1, BUD31, NUF2, SLC33A2, TTI2, ITIH3, CPB2, SLC10A1, HSPB8, CNTROB, TALDO1, UNC45A, AASS, JMJD8,
SPRY4, TBP, UOX, C9, ITIH4, GOSR1, PTCD1, MRPS11, ACOT4, KAT8, FNBP4, TIMM8B, RPS6KB2, TRIB3, ORMDL2, MRPL21, TTLL13, SAMD8, SLC26A6, HMGN5, FKBP15, SNX15, QDPR, TTC36, IGFALS,
SDHD, TRIM39, CFAP210, TMEM33, TECPR1, TRIM56, SPTY2D1, PCBD1, CANX, PRKX, XRCC6, CNPY3, KAT7, NUDT21, FYRD1, TNFRSF1A, TMEM25, CD320, ABCC3, MED8, CLP1, LRRC61, TAF8, MMUT, CCDC97,
HOOK2, SLC1A4, ARMC8, CNOT9, RUVBL2, KCNK13, THEM4, UQCR10, PHKG1, NOSTRIN, NRG4, ZFP1, SERPINC1, SNRPD2, ADAM28, TSLIG3A, RPIA, INTS4, IGHMBP2, SFPQ, IFT38, EDEM2, ACAT2, ESYT2, SNHG11,
OPA3, SCARNA17, VNN3P, USP2, NUDT13, PPM1F, GNL3L, MEIS1, SLC31A1, LONRF3, SHQ1, THUMPD1, TMEM154, FIP1L1, ORM1, MMP19, PPP1R15B, APOB, RPL3, GCC1, NLRP12, SLC25A26, OCIAD1, SLC23A1, ZZEF1,
INPP1, SNX12, STK25, SRFBP1, HNRNPUL2, ACP2, GNL2, RNF20, GCKR, DTX4, COTL1, NAT10, STEAP4, DLD, ENKD1, PNKD, SLC12A6, OXNAD1, UQCRFS1, BCL6, HPX, PPT1, MRPL46, RANBP2, RPP14,
HMOX1, BLOC1S4, ZNHIT6, LCP1, CPN2, RASAL2, PIK3C2A, ABCC5, IDS, MAP3K8, SNHG5, UGT3A2, XRCC5, HAUS6, GBA1, HP, ARMC1, SLC16A7, STRIP1, GINS1, IFT172, HPGD, NARS1, GPAA1, ETF1,
ISG20, TREH, TTLL1, NRN1L, JAGN1, MED7, IL5, ZFYVE26, HNRNPH1, MAN1B1, DUSP18, LARS1, SMPDL3B, IARS1, CHEK1, COQ5, GRN, CDC42SE1, LMO4, E4F1, SNAPC2, COMMD4, ZUP1, CKS2, DRC10,
GCNT4, NISCH, SMG8, ABCF2, SUV39H1, SZT2, SYNPO2, LZTFL1, CFAP57, PPP1R11, DHRS9, SRSF5, CCDC85B, MST1, CCDC47, BMF, DARS2, UBR4, DSN1, KDM1B, SLC71A1, INSIG2, CCDC22, SLC34A2, AGTRAP,
HMBS, RNF40, MXD4, GAA, KMT5A, MPHOSPH10, ELMOD3, ALDH6A1
